# GOBP_L_METHIONINE_METABOLIC_PROCESS

Organism: Homo sapiens
Source: MSigDB 2026.2.Hs, GO biological process

L-methionine metabolic process

Members (17):
ADI1, AHCY, AHCYL1, AHCYL2, APIP, BHMT, BHMT2, ENOPH1, GNMT, MAT1A, MRI1, MTAP, MTHFD1, MTHFR, MTR, MTRR, NIT2

Exact source: GO:0006555
